Organism: Homo sapiens
Source: Harmonizome dataset PhosphoSitePlus Substrates of Kinases
Set type: kinase
Association: substrate-kinase associations from low-throughput or high-throughput phosphoproteomics data
Measurement: association by data aggregation

Genes (81):
AIMP1 APLP2 APP AR ATF2 ATN1 BAD BCL2 BCL2L1 BCL2L11 BMAL1 BMF CDC25B CDC25C CDKN1A CDT1 CTBP1 CTNNB1 DCP1A DCX DIABLO DUSP8 EEF1A2 EIF4ENIF1 ELF4
ELK3 EWSR1 FOXO3 FOXO4 H2AX H3-3B HNRNPK IRF3 IRS1 IRS2 ITCH JDP2 JUN JUNB JUND KRT8 LAT MAFB MAP3K12 MAPK8IP1 MAPK8IP3 MAPT MARCKSL1 MCL1 MYC
NCOA3 NFATC2 NFATC4 NFE2 NR3C1 NR4A1 NRL PPARG PPM1J PXN RARA RPS6KB1 RPTOR RUNX2 RXRA SFN SHC1 SIRT1 SP1 SREBF1 STAT1 STAT3 STAT6 STK4 STMN1
STMN2 SYT4 TP53 TWIST1 YWHAB YWHAZ

Set: MAPK8
mitogen-activated protein kinase 8. The protein encoded by this gene is a member of the MAP kinase family. MAP kinases act as an integration point for multiple biochemical signals, and are involved in a wide variety of cellular processes such as proliferation, differentiation, transcription regulation and development. This kinase is activated by various cell stimuli, and targets specific transcription factors, and thus mediates immediate-early gene expression in response to cell stimuli. The activation of this kinase by tumor-necrosis factor alpha (TNF-alpha) is found to be required for TNF-alpha induced apoptosis. This kinase is also involved in UV radiation induced apoptosis, which is thought to be related to cytochrom c-mediated cell death pathway. Studies of the mouse counterpart of this gene suggested that this kinase play a key role in T cell proliferation, apoptosis and differentiation. Five alternatively spliced transcript variants encoding distinct isoforms have been reported. [provided by RefSeq, Jun 2013] (NCBI Entrez Gene Database, 5599)
Link: http://www.ncbi.nlm.nih.gov/gene/5599
